Organism: Caenorhabditis elegans
Source: WormEnrichr library GO Cellular Component AutoRIF Predicted zscore
Set type: genes predicted for the term from their co-expression with genes already linked to it

Genes (200):
T28D6.5, flp-1, T04C9.1, dmsr-6, M117.1, unc-16, unc-1, F28E10.1, tom-1, rgs-6, mgl-3, egl-21, lgc-46, drn-1, fbxa-152, cdka-1, aat-5, gnrr-4, glb-25, dgk-3, trk-1, R04E5.8, ptl-1, unc-79, pkc-1,
nep-26, unc-10, ser-3, F10E7.9, C02B10.3, trp-2, amt-3, mfsd-6, egl-10, clip-1, klu-2, ZC581.9, prhg-1, dop-2, sul-2, F54C9.7, cwp-5, aex-3, sad-1, lst-6, pdfr-1, madd-4, unc-18, nhr-6, F14B6.2,
T12A7.2, rimb-1, dgk-1, sipa-1, syd-1, aexr-3, rgs-1, H10E21.5, F21D12.3, nssp-61, avr-14, unc-41, egl-36, K05F1.6, nssp-70, unc-11, tbc-8, Y47A7.2, M03C11.1, pitp-1, unc-7, ubc-21, dop-5, F54E4.3, pac-1,
marc-5, unc-26, npr-3, hda-4, olrn-1, Y53F4B.12, kvs-3, cpx-2, eat-4, nhr-1, gar-3, fmil-1, twk-2, lin-59, miz-1, rbf-1, ehs-1, npr-10, snt-1, unc-31, pghm-1, Y54G2A.26, daf-5, crf-1, C03H5.6,
ptp-3, nca-2, dkf-2, F32B5.7, ubc-17, VM106R.1, cah-6, pxf-1, npr-2, egl-19, nrsn-1, gar-1, unc-73, gpa-7, grk-2, nep-11, C35E7.6, ckk-1, snt-4, C53C7.5, frm-8, egl-3, cpna-5, acy-2, cest-19,
dmsr-1, egl-2, gar-2, glc-3, wdfy-3, ckr-1, inx-1, tsp-6, dmsr-8, unc-80, unc-9, ccb-1, cha-1, cho-1, nanp-1, glr-3, qui-1, ndrr-2, unc-70, unc-13, jnk-1, R10F2.5, sma-9, let-526, ceh-24,
mgl-2, tag-180, M02E1.1, tpa-1, mpz-1, tbc-16, unc-103, ida-1, abts-3, daf-37, egl-8, nhr-157, camt-1, DH11.5, zfp-1, gpcp-1, nsf-1, nhr-88, pde-3, dgk-5, F19C6.3, lgc-56, nrx-1, jph-1, tyra-3,
mig-39, pde-1, unc-2, C29H12.6, cab-1, unc-17, rab-3, unc-77, fbxa-222, clh-2, ncx-4, glr-5, plc-1, sulp-1, dop-3, seb-3, ckr-2, jip-1, bug-1, mvk-1, W05H12.1, frm-1, gbb-1, ilcr-1, pll-1

Gene set: AP-1 adaptor complex (GO:0030121)
